Organism: Drosophila melanogaster
Source: FlyBase gene groups

Members (1):
- CG7791 (uncharacterized protein)

Gene group: M3 metallopeptidases (M3P)
Identifier: FBgg0001417
Parent terms: subgroup of Metallopeptidases (MPEPT); subgroup of Peptidase family m3 (M3)
